Organism: Homo sapiens
Source: miEAA, MNDR precursor

microRNAs (7):
- hsa-let-7b
- hsa-let-7g
- hsa-let-7i
- hsa-mir-133a-1
- hsa-mir-141
- hsa-mir-18a
- hsa-mir-19a

microRNA set: Bone disease
